Cataract skeletal anomalies
Homo sapiens, Enrichr library Rare Diseases GeneRIF ARCHS4 Predictions

Set type: genes associated with a disease
Resource: https://www.ncbi.nlm.nih.gov/gene/about-generif

Genes (200):
INTS1, FAM168B, AKT1S1, P4HB, WDR1, RHOC, KIF13A, TNFRSF12A, NELFB, GALNT2, PLOD1, RAB11FIP5, LAMB2, CIC, ACTN1, EHD2, AGPAT3, TPCN1, RRAS, LRP10, LMF2, YKT6, SCYL1, SDF4, CNOT12,
UPF1, PKM, NFIX, ADAM15, BLTP2, SBF1, BAG6, CAVIN1, MAP7D1, TMEM63B, CHPF, TFE3, AKT1, USP19, NDST1, ANXA11, SUPT5H, CHMP4B, PTPA, SETD7, SEPTIN9, ACTN4, OGDH, FAM120A, MOGS,
LASP1, SEC16A, LRRC59, GNB2, SUPT6H, DVL3, TAOK2, CHPF2, ZNF865, TBC1D9B, PLOD3, TSPAN4, TRIM8, SH3PXD2A, SCRIB, SLC38A10, LGALS1, CD151, TMBIM1, RUSF1, FLOT1, GAS6, ANXA6, USP5, DPP7,
CLUH, SLC12A4, GBF1, RPS6KA4, CAPNS1, SLC4A2, GSN, CUEDC1, SLC16A3, CDC37, XAB2, INPPL1, HMGXB3, NFIC, KDM5C, HDLBP, PLEKHM2, RAB5C, MGAT1, MYOF, CENPB, TMED9, BCAR1, CAPN2, TRIO,
TIMP2, MAFK, PYGB, SMTN, MAP4, SYDE1, TMEM127, MYO1C, ANKRD52, ZBTB47, SKI, PNPLA6, NFE2L1, CLPTM1, GPC1, ARHGAP35, TMEM259, NUCB1, SH3BP5L, RAB35, ERF, FLNA, SLC27A4, EIF4G1, APH1A,
MXD4, PRKCSH, KIF1C, SMG5, MYH9, PIEZO1, ABL1, ATN1, AP3D1, MAP3K6, IRAK1, PRKACA, MFN2, SQSTM1, MINK1, PHRF1, MPRIP, MGAT4B, ACADVL, LRP1, CTIF, TLN1, NIBAN2, SURF4, BSG,
PRRC2A, SEC61A1, MAN1B1, GPR107, MXRA8, ZDHHC5, MAPKAPK2, NACC2, TMEM184B, ELOVL1, FLII, CLTB, NAGLU, INF2, ESRRA, CDC42EP1, PLXNA1, NACC1, PXDC1, CRTAP, TPD52L2, CD81, CALR, ZC3H7B, ANAPC2,
LAMP1, SLC39A7, SH3GL1, MRC2, GRINA, RNF187, RNH1, DVL1, RAB1B, BCL9L, CYTH3, DAPK3, WDR81, PLXNB2, GIPC1, GANAB, DNM2, SCAF1, PTPN23, CDC42BPB, COPG1, SZRD1, NCOR2, EVC, SLC39A13
